Transcription factor: EGR3 (early growth response 3) (part 5 of 8)
Species: Homo sapiens
Database: UniBind robust binding sites
Method: ChIP-seq peaks with a well-placed motif match, within 1000 bases of a transcription start site; from most of the collection's experiments

Genes with a site, most supported first, continued:
ZNF383, LINC01535, ZNF875, ZNF527, ZNF570, ZNF569, ZNF793, ZNF793-AS1, ZNF540, ZNF571, ZFP30, ZNF781, ZNF607, ENSG00000267552, ZNF573, ENSG00000267422, ENSG00000291089, SIPA1L3, WDR87, AC011479.3, DPF1, SPINT2, ENSG00000267748, C19orf33, YIF1B,
KCNK6, AC005625.1, PSMD8, GGN, SPRED3, TSLIG3C, RASGRP4, RYR1, AC067969.2, LOC124904710, MAP4K1-AS1, MAP4K1, EIF3K, CAPN12, LGALS7B, LGALS4, ECH1, HNRNPL, AC011455.1, RINL, SIRT2, NFKBIB, CCER2, SARS2, MRPS12,
ENSG00000269547, FBXO17, AC011455.6, FBXO27, ACP7, PAK4, SYCN, ENSG00000268510, IFNL1, LRFN1, GMFG, ENSG00000290031, AC011445.2, PAF1, MED29, ENSG00000288919, PLEKHG2, RPS16, SUPT5H, TIMM50, DLL3, EID2, LGALS13, ENSG00000269519, LGALS16,
LGALS17A, ENSG00000269460, LGALS14, DYRK1B, FBL, ENSG00000275395, PSMC4, ZNF546, ZNF780B, ZNF780A, AC005614.1, ENSG00000269749, MAP3K10, CCNP, AKT2, PLD3, C19orf47, PRX, SERTAD1, AC010271.2, SERTAD3, BLVRB, SPTBN4, SHKBP1, NUMBL,
COQ8B, SNRPA, ACTMAP, RAB4B, ENSG00000171570, EGLN2, CYP2T1P, AC008537.2, CYP2A7, CYP2T3P, RN7SL718P, CYP2S1, AXL, HNRNPUL1, CCDC97, LOC105372401, TGFB1, TMEM91, B9D2, ENSG00000255730, EXOSC5, BCKDHA, B3GNT8, DMAC2, ERICH4,
ENSG00000268034, ENSG00000269800, AC243960.3, ENSG00000289298, AC243967.3, RPS19, CD79A, ERFL, RABAC1, ATP1A3, ENSG00000285505, ZNF574, GRIK5, ENSG00000289115, POU2F2, ENSG00000254887, MIR4323, AC010247.2, DEDD2, ZNF526, GSK3A, ENSG00000279539, ERF, CIC, PAFAH1B3,
PRR19, TMEM145, MEGF8, MIR8077, ENSG00000213904, RNU4-60P, ENSG00000230558, PSG6, PSG4, CD177, PHLDB3, ETHE1, ZNF575, XRCC1, PINLYP, L34079.3, ZNF576, IRGQ, SRRM5, ZNF428, CADM4, PLAUR, IRGC, SMG9, ZNF283,
ZNF45, ZNF155, ZNF230, ZNF230-DT, ZNF222, ENSG00000267022, ENSG00000267144, ZNF223, ZNF284, ZNF224, ZNF225-AS1, ZNF225, ZNF234, ENSG00000289428, ZNF226, AC138470.2, ZNF227, ZNF233, ZNF235, ENSG00000267173, ZNF285, ENSG00000267188, ZNF229, ZNF180, PVR,
CEACAM16-AS1, ENSG00000288773, MIR8085, BCAM, NECTIN2, TOMM40, ENSG00000267282, APOE, APOC1, APOC1P1, ENSG00000224916, APOC4, APOC2, CLPTM1, RELB, CLASRP, GEMIN7, PPP1R37, ENSG00000267348, NKPD1, TRAPPC6A, BLOC1S3, EXOC3L2, MARK4, KLC3,
ERCC2, PPP1R13L, POLR1G, ERCC1, FOSB, RTN2, PPM1N, VASP, OPA3, EML2, MIR330, EML2-AS1, QPCTL, SNRPD2, ENSG00000279407, FBXO46, SIX5, ENSG00000268434, DMWD, RSPH6A, SYMPK, FOXA3, IRF2BP1, MYPOP, NANOS2,
NOVA2, CCDC61, IGFL4, LOC93429, ENSG00000269637, HIF3A, AC007193.2, PPP5C, ENSG00000269151, CCDC8, CALM3, AC093503.2, PTGIR, ENSG00000279161, DACT3, DACT3-AS1, PRKD2, AC008635.1, STRN4, FKRP, SLC1A5, AC008622.2, AP2S1, ARHGAP35, NPAS1,
TMEM160, SAE1, MIR3191, LOC124904731, CCDC9, AC008532.1, C5AR1, DHX34, ENSG00000288827, MEIS3, SLC8A2, KPTN, ENSG00000268061, NAPA, BICRA, BICRA-AS2, ENSG00000278999, EHD2, SELENOW, SULT2A1, BSPH1, CABP5, PLA2G4C, AC011466.3, ENSG00000269321,
LIG1, ZSWIM9, AC011466.1, ZNF114, ENSG00000268186, ODAD1, SYNGR4, TMEM143, GRIN2D, CYTH2, LOC105372430, LMTK3, SULT2B1, SACK1E, SPHK2, RPL18, AC022154.1, DBP, CA11, NTN5, MAMSTR, IZUMO1, FUT1, BCAT2, HSD17B14,
PLEKHA4, AC026803.1, DHDH, BAX, AC026803.2, FTL, GYS1, RUVBL2, LHB, SAXO3, CGB8, AC008687.2, NTF4, ENSG00000283663, SNRNP70, LIN7B, PPFIA3, C19orf73, TRPM4, AC011450.1, ENSG00000268157, DKKL1, PTH2, GFY, PIH1D1,
ALDH16A1, FLT3LG, ENSG00000273189, RPL13A, RPS11, MIR150, COX6CP7, FCGRT, PRRG2, NOSIP, PRR12, AC011495.2, RRAS, BCL2L12, IRF3, PRMT1, ADM5, CPT1C, AP2A1, MIR6799, LOC105372435, FUZ, MED25, PTOV1, PTOV1-AS1,
ENSG00000269352, PNKP, TBC1D17, AKT1S1, MIR4750, IL4I1, ATF5, NUP62, LOC124904802, VRK3, ZNF473, ZNF473CR, ZNF473-AS1, ENSG00000287001, MYH14, KCNC3, NR1H2, AC008655.2, ENSG00000142539, MYBPC2, GARIN5A, EMC10, ENSG00000289950, JOSD2, LRRC4B,
AC008743.1, SYT3, C19orf81, SHANK1, C19orf48P, SNORD88B, TMEM277P, KLK1, LOC105372441, KLK15, KLK3, KLK2, KLK4, ENSG00000269495, KLK5, KLK6, AC011483.1, KLK7, KLK8, KLK10, KLK11, KLK12, KLK13, KLK14, CTU1,
ENSG00000268336, ENSG00000267905, VSIG10L, CLDND2, ENSG00000269403, NKG7, ENSG00000268889, SIGLEC10, ENSG00000268711, ENSG00000269181, CEACAM18, ENSG00000268267, ZNF175, ENSG00000289967, ENSG00000269388, LINC01530, SIGLEC5, HAS1, ZNF577, ZNF649-AS1, ZNF649, ZNF613, ZNF350, ZNF615, ZNF432,
AC011468.5, ZNF841, ZNF616, PPP2R1A, ZNF836, ENSG00000267827, AC010320.1, ZNF766, ZNF480, AC010320.3, ZNF610, ZNF880, ZNF808, ZNF701, LOC137778871, ZNF83, LOC122539214, ZNF611, ZNF28, ZNF468, ZNF320, ZNF888, ENSG00000269646, ZNF321P, ZNF816,
ZNF816-ZNF321P, ZNF160, ZNF845, ZNF525, ZNF765, ZNF761, TPM3P9, ZNF813, VN1R103P, ZNF331, NLRP12, MYADM, ENSG00000228323, PRKCG, CACNG7, CACNG8, CACNG6, NDUFA3, OSCAR, CNOT3, LENG1, TMC4, MBOAT7, TSEN34, RPS9,
ENSG00000224579, AC245052.7, ENSG00000250507, ENSG00000237955, TTYH1, LENG8, LENG8-AS1, CDC42EP5, ENSG00000267265, GP6, RDH13, EPS8L1, PPP1R12C, AC010327.8, MIR7975, TNNT1, TNNI3, DNAAF3, LOC124904795, SYT5, AC010327.5, AC010327.7, MIR6802, PPP6R1, HSPBP1,
BRSK1, KMT5C, AC020922.4, COX6B2, TMEM190, AC020922.3, RPL28, TMEM238, MIR6805, UBE2S, SHISA7, ISOC2, ENSG00000279063, ZNF628, ENSG00000269859, NAT14, SBK2, ZNF579, ZNF865, ZNF784, ZNF581, ZNF580, CCDC106, U2AF2, EPN1,
AC008735.2, ZNF787, ZNF444, EDDM13, ZSCAN5A, ZSCAN5A-AS1, AC006116.9, ZNF542P, ZNF582, ZNF582-DT, ZNF583, ZNF667-AS1, ZNF667, ZNF471, ZFP28, ZFP28-DT, ZNF470, ZNF470-DT, ZNF71, ZIM2-AS1, ZNF264, ZNF805, ZNF460, ZNF460-AS1, ZNF543,
ZNF547, TRAPPC2B, ENSG00000268133, ZNF548, ENSG00000269533, ZNF17, ZNF749, ZNF419, ENSG00000268107, ZNF773, ZNF549, ZNF550, ZNF416, ZNF211, TPRG1LP1, ZNF776, ZNF586, ZNF417, ENSG00000269476, ZNF256, ZNF606, ZNF606-AS1, ZSCAN18, ZNF329, LOC124904784,
ZNF274, ZNF544, ENSG00000283515, ZNF8-ERVK3-1, ZNF8-DT, ZNF8, ERVK3-1, LOC100887072, ZSCAN22, LOC105372480, MIR6806, A1BG-AS1, A1BG, ENSG00000268049, ZNF497, ENSG00000268230, ENSG00000269054, ZNF837, RPS5, MIR4754, RNF225, LINC02560, ZNF584, ENSG00000232098, ZNF324B,
ZNF324, ZNF446, AC012313.7, SLC27A5, ZBTB45, TRIM28, RN7SL525P, CHMP2A, UBE2M, ENSG00000267858, MZF1, RPL23AP79, ENSG00000286104, FAM110C, SH3YL1, ACP1, ALKAL2, ENSG00000228643, LOC105373346, TMEM18, TMEM18-DT, AC092159.3, ENSG00000223751, LINC01115, AC113607.1,
SNTG2, SNTG2-AS1, PXDN, ENSG00000232057, MYT1L, ENSG00000290112, LOC105373390, AC019118.1, EIPR1, TRAPPC12, ENSG00000225234, ADI1, LOC124907725, RNASEH1, RNASEH1-DT, ENSG00000286905, RPS7, LOC124907726, AC010907.2, COLEC11, ENSG00000289136, SOX11, AC010729.2, RSAD2, CMPK2,
RNF144A, ENSG00000236008, ID2, ID2-AS1, MBOAT2, ENSG00000290023, AC093904.4, ASAP2, ITGB1BP1, CPSF3, IAH1, ADAM17, ENSG00000271855, YWHAQ, RNU4-73P, ENSG00000243491, TAF1B, GRHL1, LOC105373422, ENSG00000289033, AC104794.4, KLF11, CYS1, RRM2, MIR4261,
HPCAL1, LOC101929691, ODC1, ENSG00000257135, NOL10, RN7SL832P, ATP6V1C2, AC092687.3, PDIA6, KCNF1, FLJ33534, CIMIP5, SLC66A3, ROCK2, LOC105373429, E2F6, GREB1, MIR4429, ENSG00000239899, LOC100506405, LPIN1, AC012456.1, MIR4262, TRIB2, AC009486.2,
LRATD1, AC068286.2, NBAS, DDX1, MYCN, CYRIA, AC008164.1, RAD51AP2, VSNL1, SMC6, GEN1, KCNS3, RDH14, LINC01376, MIR4757, OSR1, LINC00954, TTC32, ENSG00000271991, WDR35, WDR35-DT, MATN3, LAPTM4A, ENSG00000223734, SDC1,
PUM2, RHOB, ENSG00000290108, HS1BP3, GDF7, LOC107985792, AC012506.3, KLHL29, ENSG00000224361, ENSG00000279526, AC009242.1, RPS13P4, ATAD2B, UBXN2A, ENSG00000234946, WDCP, FKBP1B, SF3B6, FAM228B, TP53I3, PFN4, ENSG00000276087, ITSN2, NCOA1, CENPO,
PTRHD1, ADCY3, DNAJC27, DNAJC27-AS1, EFR3B, MIR1301, ENSG00000289567, DTNB, ENSG00000217643, ASXL2, KIF3C, RAB10, HADHA, HADHB, ENSG00000286707, SELENOI, ADGRF3, DRC1, OTOF, CIMIP2C, KCNK3, SLC35F6, CENPA, DPYSL5, MAPRE3,
MAPRE3-AS1, TMEM214, AGBL5-AS1, AGBL5, OST4, KHK, CGREF1, ABHD1, PREB, TCF23, ENSG00000236099, SLC5A6, ATRAID, CAD, SLC30A3, DNAJC5G, TRIM54, MPV17, GTF3C2, GTF3C2-AS2, EIF2B4, SNX17, ZNF513, PPM1G, NRBP1,
KRTCAP3, FNDC4, ZNF512, ENSG00000259080, CCDC121, GPN1, SUPT7L, SLC4A1AP, LINC01460, LOC105374378, MRPL33, BABAM2, RBKS, FOSL2, ENSG00000227938, AC074011.1, RNA5SP89, PPP1CB, LOC100505774, TRMT61B, WDR43, CLIP4, ALK, YPEL5, LBH,
ENSG00000235997, AC109642.1, LCLAT1, GALNT14, XDH, SRD5A2, MEMO1, DPY30, ENSG00000288937, SPAST, SLC30A6, SLC30A6-DT, NLRC4, YIPF4, BIRC6, TTC27, LOC100271832, LTBP1, MIR4430, RASGRP3, ENSG00000119812, ENSG00000228262, MYADML, FEZ2, VIT,
STRN, HEATR5B, GPATCH11, EIF2AK2, SULT6B1, CEBPZOS, NDUFAF7, CEBPZ, PRKD3, PRKD3-DT, QPCT, ENSG00000285925, CDC42EP3, RMDN2, CYP1B1, CYP1B1-AS1, RNU6-951P, ENSG00000288994, ATL2, LINC02613, ENSG00000271443, HNRNPLL, GALM, SRSF7, GEMIN6,
DHX57, MORN2, RN7SL96P, SOS1, MAP4K3, MAP4K3-DT, TMEM178A, THUMPD2, SLC8A1, ENSG00000288992, PKDCC, EML4, EML4-AS1, COX7A2L, VDAC1P13, MTA3, KCNG3, HAAO, ENSG00000288886, LINC01819, AC010883.3, ZFP36L2, THADA, PLEKHH2, C1GALT1C1L,
DYNC2LI1, LRPPRC, ENSG00000288707, PPM1B, ENSG00000273106, ENSG00000285542, PREPL, LINC01833, ENSG00000274547, ENSG00000276048, ENSG00000276670, SIX2, AC093833.1, AC009236.2, SRBD1, PRKCE, ENSG00000228481, EPAS1, ATP6V1E2, PIGF, CRIPT, SOCS5, ENSG00000222005, ENSG00000239332, TTC7A,
MCFD2, AC093732.1, CALM2, ENSG00000273269, BCYRN1, EPCAM, ENSG00000234690, MSH2, KCNK12, MSH6, FBXO11, LOC100506235, FOXN2, LOC105374593, PPP1R21, ENSG00000272663, STON1-GTF2A1L, STON1, LHCGR, ENSG00000279956, NRXN1, NRXN1-DT, CHAC2, ERLEC1, ENSG00000115239,
PSME4, ACYP2, ENSG00000289065, CIMIP6, ENSG00000228108, SPTBN1, EML6, RTN4, AC012358.1, ENSG00000227799, RPS27A, CLHC1, MTIF2, PRORSD1P, CCDC88A, CFAP36, PPP4R3B-DT, PPP4R3B, EFEMP1, CCDC85A, LOC100129434, VRK2, AC068193.1, FANCL, AC007250.1,
ENSG00000233723, BCL11A, ENSG00000271707, PAPOLG, REL, REL-DT, PUS10, PEX13, SANBR, ENSG00000212978, DEMA1, AHSA2P, USP34, USP34-DT, XPO1, LOC100422418, RNU6-1145P, LOC107985767, ENSG00000289855, FAM161A, ENSG00000289247, CCT4, B3GNT2, TMEM17, EHBP1,
OTX1, MDH1, WDPCP, UGP2, ENSG00000289943, VPS54, PELI1, AC012368.1, LGALSL, ENSG00000223935, AFTPH, ENSG00000260101, LINC02579, ENSG00000226756, SERTAD2, ENSG00000288986, AC007880.1, SLC1A4, CEP68, LINC02245, RAB1A, LOC124906140, ACTR2, ENSG00000273763, LOC105369167,
ENSG00000237979, VTRNA2-2P, LINC03050, ENSG00000214533, ENSG00000226819, LINC01829, ETAA1, C1D, PNO1, DNAAF10, PPP3R1, AC017083.1, PPP3R1-AS1, CNRIP1, APLF, FBXO48, PROKR1, ARHGAP25, ANTXR1, GFPT1, ENSG00000229948, AAK1, ANXA4, GMCL1, MXD1,
PCBP1, PCBP1-AS1, AC016700.3, LINC01816, C2orf42, TIA1, PCYOX1, TIMCC, AC022201.2, TGFA, ADD2, FIGLA, VAX2, ENSG00000277764, ATP6V1B1-AS1, TEX261, LOC105374796, ENSG00000258881, NAGK, AC007881.3, MCEE, MPHOSPH10, PAIP2B, ZNF638, RNU6-105P,
DYSF, EXOC6B, SPR, EMX1, SFXN5, RAB11FIP5, AC010913.1, SMYD5, PRADC1, FBXO41, ALMS1, ENSG00000285068, TPRKB, DUSP11, STAMBP, DGUOK, DGUOK-AS1, TET3, AC073046.1, ENSG00000279181, ENSG00000257800, AC073263.1, BOLA3, BOLA3-DT, MOB1A,
MTHFD2, AC073263.2, DCTN1, ENSG00000234521, WDR54, ENSG00000159239, C2orf81, RTKN, WBP1, MOGS, AC005041.5, MRPL53, TTC31, CCDC142, LBX2, LBX2-AS1, AC005041.3, PCGF1, TLX2, AUP1, HTRA2, DOK1, LOXL3, SEMA4F, LOC102724497,
HK2, HK2-DT, POLE4, TACR1, EVA1A, ENSG00000230477, MRPL19, GCFC2, AC005034.6, CTNNA2, AC106874.1, SUCLG1, ENSG00000289076, DNAH6, ENSG00000186854, TMSB10, AC022210.2, KCMF1, ENSG00000290085, TCF7L1, TGOLN2, ENSG00000290110, RETSAT, ELMOD3, CAPG,
SH2D6, AC062037.3, MAT2A, PARTICL, GGCX, VAMP8, RNF181, ENSG00000288858, TMEM150A, USP39, C2orf68, SFTPB, GNLY, RNU1-38P, ATOH8, ST3GAL5, ENSG00000232504, POLR1A, PTCD3, IMMT, AC009309.1, REEP1, KDM3A, CHMP3, RNF103,
RMND5A, RNF103-CHMP3, CD8A, ENSG00000266931, ANAPC1P2, AC092651.3, RNU2-63P, LOC105374852, KRCC1, FOXI3, EIF2AK3, EIF2AK3-DT, RPIA, ANKRD36BP2, LOC107985911, ENSG00000265897, ENSG00000214330, ENSG00000291142, ANKRD20A8P, AC103563.2, ENSG00000287362, MRPS5, ZNF514, ZNF2, ENSG00000289685,
ZNF892, ENSG00000289370, KCNIP3, FAHD2A, ENSG00000291176, ADRA2B, ASTL, AC012307.1, STARD7, ENSG00000204685, TMEM127, CIAO1, SNRNP200, AC021188.1, NCAPH, LOC105373496, ARID5A, KANSL3, LMAN2L, CNNM4, CNNM3, ENSG00000289135, ANKRD23, ANKRD39, SEMA4C,
FAM178B, AC092636.1, RNA5SP101, LOC100420569, GPAT2P2, ANKRD36, ANKRD36B, AC017099.2, COX5B, ACTR1B, LOC124900516, C2orf92, ZAP70, TMEM131, VWA3B, CNGA3, AC092675.2, INPP4A, UNC50, COA5, MGAT4A, LINC02611, CRACDL, TSGA10, AC079447.1,
C2orf15, LIPT1, ENSG00000273155, MITD1, MRPL30, LYG2, TXNDC9, EIF5B, AC018690.1, REV1, AFF3, AC092667.1, LONRF2, CHST10, PDCL3, NPAS2, RPL31, AC016738.1, CNOT11, RNF149, MIR5696, CREG2, MAP4K4, IL1R1, IL18R1,
SLC9A2, SLC67A2, TMEM182, AC011593.1, ENSG00000233639, POU3F3, AC018730.1, LINC01159, MRPS9, MRPS9-AS2, MRPS9-AS1, ROSSALIND, ENSG00000235319, TGFBRAP1, TSLIG2, ENSG00000272994, AC108058.1, FHL2, NCK2, UXS1, ST6GAL2, SLC5A7, WASF1P1, SULT1C2, SULT1C2P2,
SULT1C4, GCC2, LIMS1, GCC2-AS1, RANBP2, CCDC138, SH3RF3, SEPTIN10, SOWAHC, ENSG00000282033, NPHP1, MTLN, BUB1, LOC105373554, ACOXL, BCL2L11, MERTK, RN7SL297P, TMEM87B, AC093675.1, FBLN7, ZC3H8, ZC3H6, RGPD8, TTL,
POLR1B, CHCHD5, SLC20A1, ENSG00000237753, CKAP2L, LOC124907871, ENSG00000234174, PAX8-AS1, PAX8, ENSG00000234997, ENSG00000289035, ENSG00000225398, MIR1302-3, ENSG00000287165, WASH2P, ACRP1, AC017074.2, SLC35F5, ACTR3, ACTR3-AS1, AC110769.2, LOC124907878, INSIG2, ENSG00000226856, EN1,
C1QL2, RN7SL468P, STEAP3, DBI, C2orf76, TMEM37, SCTR-AS1, SCTR, CFAP221, TMEM177, PTPN4, EPB41L5, MTATP6P26, TMEM185B, RALB, INHBB, LINC01101, AC073257.2, GLI2, LOC124907880, AC067960.1, TFCP2L1, RNU4ATAC, ENSG00000265451, CLASP1,
NIFK-AS1, NIFK, TSN, LINC01823, AC023347.1, ENSG00000290113, ENSG00000235128, AC012508.1, AC012508.2, LOC105373604, NIFKP9, CYP27C1, ERCC3, AC068282.1, MAP3K2, MAP3K2-DT, AC068282.2, MIR4783, AC010976.1, IWS1, MYO7B, LIMS2, GPR17, SFT2D3, WDR33,
POLR2D, AMMECR1L, SAP130, UGGT1, ENSG00000289982, HS6ST1, RNA5SP103, LINC02572, ENSG00000286957, LINC01856, POTEF, MED15P9, SMPD4, MZT2B, ENSG00000227632, VMA22, IMP4, PTPN18, GPR148, AMER3, LOC124907890, ARHGEF4, ARHGEF4-AS1, SMIM39, FAM168B,
PLEKHB2, ENSG00000214077, SMPD4BP, MZT2A, CCDC74A, ENSG00000224679, ENSG00000204434, LINC03124, LOC100859919, AC093787.2, ENSG00000226886, ENSG00000230992, GPR39, LYPD1, NCKAP5-AS2, NCKAP5, ENSG00000200708, MGAT5, TMEM163, CCNT2, ENSG00000224043, RAB3GAP1, R3HDM1, ZRANB3, UBXN4,
MCM6, DARS1, DARS1-AS1, CXCR4, THSD7B, SPOPL, ENSG00000228043, NXPH2, MIR7157, LRP1B, QTMAN-AS1, QTMAN, ZEB2, ENSG00000232606, ENSG00000287115, ACVR2A, ORC4, MBD5, EPC2, KIF5C, ENSG00000231079, AC105402.4, LYPD6B, ENSG00000228236, LYPD6,
MMADHC, MMADHC-DT, RND3, RBM43, NMI, RIF1, ARL5A, CACNB4, ENSG00000283228, AC079790.1, STAM2, AC079790.2, FMNL2, ARL6IP6, PRPF40A, RPRM, GALNT13, KCNJ3, AC061961.1, NR4A2, GPD2, AC096589.1, ACVR1C, ACVR1, PKP4,
CCDC148, PKP4-AS1, DAPL1, ENSG00000243792, TANC1, WDSUB1, BAZ2B, BAZ2B-AS1, MARCHF7, AC009961.1, CD302, AC009961.4, LINC02478, RBMS1, MIR4785, TANK, ENSG00000224467, LINC01806, PSMD14, PSMD14-DT, TBR1, MTNAP1P1, DPP4, ENSG00000230918, IFIH1,
GCA, FIGN, GRB14, COBLL1, AC019197.1, SLC38A11, CSRNP3, GALNT3, AC009495.3, TTC21B, SCN9A, SCN7A, B3GALT1, AC073050.1, STK39, CERS6, SPC25, LRP2, BBS5, ENSG00000251569, FASTKD1, PPIG, PHOSPHO2, CFAP210, ENSG00000213160,
SSB, UBR3, ENSG00000213981, SP5, LINC01124, ERICH2, ENSG00000234350, GAD1, AC007405.2, GORASP2, TLK1, DCAF17, METTL8, CYBRD1, DYNC1I2, SLC25A12, HAT1, DLX1, DLX2, DLX2-DT, AC104088.3, ITGA6, PDK1, ENSG00000225205, RAPGEF4,
RAPGEF4-AS1, MAP3K20, CDCA7, LOC100289479, SP3, OLA1, LINC01305, ENSG00000280414, CIRSR, SCRN3, GPR155, ENSG00000226853, WIPF1-AS1, WIPF1, CHRNA1, CHN1, ATF2, MIR933, AC096649.1, ATP5MC3, LNPK, HOXD13, HOXD11, HOXD9, HOXD8,
ENSG00000237380, HOXD3, ENSG00000226363, HOXD1, HAGLR, MIR7704, MTX2, AC017048.2, LINC01116, LINC01117, AC092162.2, AC074286.1, HNRNPA3, AC079305.3, MIR4444-1, MIR3128, NFE2L2, AC079305.1, AC019080.5, MIR6512, AGPS, AGPS-DT, IFT70B, IFT70A, PDE11A,
RBM45, OSBPL6, CHROMR, PRKRA, PJVK, FKBP7, PLEKHA3, ENSG00000237298, SESTD1, ZNF385B, MIR1258, CWC22, UBE2E3, ENSG00000236153, ITGA4, CERKL, NEUROD1, ENSG00000234595, ITPRID2, ENSG00000260742, DNAJC10, FRZB, NCKAP1, DUSP19, NUP35,
ZNF804A, LOC105373780, FSIP2, ENSG00000226747, ZC3H15, ITGAV, FAM171B, ZSWIM2, ENSG00000224063, ENSG00000226553, ENSG00000231739, GULP1, WDR75, ENSG00000288866, OSGEPL1, OSGEPL1-AS1, PMS1, ORMDL1, AKAP19, HIBCH, INPP1, MFSD6, NEMP2, NEMP2-DT, NAB1,
AC006460.2, GLS, AC005540.1, STAT1, STAT4, MYO1B, MYO1B-AS1, NABP1, ENSG00000288900, TMEFF2, SLC39A10, DNAH7, STK17B, HECW2, CCDC150, ENSG00000282836, PGAP1, ANKRD44, ENSG00000225979, SF3B1, COQ10B, HSPE1, HSPD1, MOB4, AC011997.1,
MARS2, PLCL1, SATB2, SATB2-AS1, FTCDNL1, C2orf69, LOC101927687, SPATS2L, KCTD18, SGO2, AOX1, ENSG00000284084, ENSG00000290905, BZW1, BZW1-AS1, RNA5SP115, CLK1, RNU6-312P, NIF3L1, PPIL3, ORC2, ENSG00000183308, NDUFB3, HYCC2, CFLAR,
CASP8, SCYL2P1, STRADB, TRAK2, TMEM237, AC007279.2, RNU6-651P, ALS2, FZD7, AC069148.1, KIAA2012, AC079354.3, SUMO1, NOP58, ENSG00000226261, AC064836.2, AC064836.3, BMPR2, ENSG00000289490, FAM117B, ICA1L, NBEAL1, CYP20A1, ENSG00000289294, ABI2,
AC080075.1, RAPH1, PARD3B, NRP2, ENSG00000227946, INO80D, NDUFS1, EEF1B2, ENSG00000277502, ZDBF2, ADAM23, MIR2355, KLF7, MIR7845, AC007879.2, CREB1, ENSG00000223725, METTL21A, CCNYL1, FZD5, PLEKHM3, IDH1, IDH1-AS1, PIKFYVE, PTH2R,
MAP2, UNC80, KANSL1L, AC006994.2, LANCL1, ERBB4, IKZF2, AC079610.1, SPAG16, ENSG00000196096, BARD1, SNHG31, ATIC, FN1, ENSG00000230695, LINC01614, MREG, PECR, TMEM169, LINC01963, MARCHF4, SMARCAL1, ENSG00000235042, RPL37A, RPL37A-DT,
IGFBP2, DIRC3, TNS1, TNS1-AS1, ENSG00000291236, ARPC2, GPBAR1, AAMP, PNKD, TMBIM1, CATIP-AS2, CTDSP1, AC021016.3, USP37, CNOT9, BCS1L, ZNF142, RNF25, STK36, TTLL4, PRKAG3, WNT6, WNT10A, LOC124906119, FEV,
MIR375, CFAP65-AS1, IHH, NHEJ1, SLC23A3, ENSG00000280537, CNPPD1, ENSG00000290093, RETREG2, ZFAND2B, ABCB6, ANKZF1, ATG9A, TUBA4A, TUBA4B, DNAJB2, MIR153-1, AC114803.1, PTPRN, RESP18, ENSG00000232789, DNPEP, DNPEP-AS1, DES, AC053503.4,
ENSG00000280323, SPEG, GMPPA, AC053503.5, CHPF, TMEM198, INHA, OBSL1, STK11IP, SLC4A3, AC009955.2, LOC105373888, ENSG00000231802, AC019211.1, ENSG00000290000, TMEM256P2, EPHA4, AC079834.2, PAX3, CCDC140, RNF228, CT75, SGPP2, ENSG00000228670, FARSB,
ACSL3, AP1S3, WDFY1, ENSG00000286239, MRPL44, SERPINE2, CUL3, DOCK10, IRS1, AC010735.2, RHBDD1, ENSG00000290086, COL4A4, COL4A3, MFF, MFF-DT, AGFG1, MIR5703, SLC19A3, SPHKAP, PID1, LOC124907995, TRIP12, FBXO36, SP110,
ENSG00000279964, CAB39, ITM2C, GCSIR, ENSG00000230385, GPR55, AC012507.3, ENSG00000235013, C2orf72, PSMD1, ARMC9, SNORA75, NUCLEOLIN, LINC00471, NMUR1, PTMA, COPS7B, PDE6D, NPPC, DIS3L2, ECEL1P2, AC068134.2, ECEL1, CHRNG, EIF4E2,
TIGD1, MIR5001, EFHD1, ENSG00000237126, GIGYF2, SNORC, NGEF, NEU2, INPP5D, ATG16L1, DGKD, USP40, HJURP, ARL4C, SH3BP4, AC114814.1, AGAP1, AC064874.1, GBX2, GBX2-AS1, ACKR3, COPS8, COPS8-DT, COL6A3, AC112721.2,
MLPH, ENSG00000289261, RAB17-DT, LRRFIP1, RAMP1, UBE2F, UBE2F-SCLY, SCLY, ERFE, ILKAP, PER2, ENSG00000283635, IFT54, ENSG00000202099, ASB1, AC016999.1, TWIST2, HDAC4, HDAC4-AS1, AC023787.2, ENSG00000220256, NDUFA10, COPS9, GPC1, MIR149,
GPC1-AS1, ANKMY1, DUSP28, RNPEPL1, CAPN10, CAPN10-DT, GPR35, KIF1A, AC093585.1, ENSG00000225521, MTERF4, ENSG00000289253, PPP1R7, PASK, ANO7, HDLBP, SEPTIN2, FARP2, LOC105373973, STK25, ENSG00000289555, BOK, LOC105373974, ATG4B, THAP4,
ING5, D2HGDH, AC114730.1, AC114730.2, ENSG00000215023, ENSG00000235151, PDCD1, ENSG00000233806, AC093642.7, LINC03100, ENSG00000291147, DEFB128, AL034548.1, C20orf96, ZCCHC3, NRSN2-AS1, NRSN2, RBCK1, TBC1D20, CSNK2A1, SRXN1, SCRT2, ENSG00000270299, FAM110A, ANGPT4,
RSPO4, PSMF1, AL110114.1, TMEM74B, ENSG00000274269, RAD21L1, SNPH, SDCBP2, SDCBP2-AS1, AL136531.1, NSFL1C, ENSG00000232528, LOC100289473, SIRPA, AL117335.1, PDYN-AS1, PDYN, STK35, ENSG00000226644, ENSG00000286022, AL121899.4, SNRPB, ZNF343, TMC2, NOP56,
MIR1292, IDH3B, ENSG00000228293, ENSG00000241690, C20orf141, PCED1A, VPS16, PTPRA, MRPS26, AVP, UBOX5, FASTKD5, LZTS3, ENSG00000289183, DDRGK1, ITPA, ENSG00000289494, SLC4A11, AL109976.1, DNAAF9, ENSG00000288577, ATRN, HSPA12B, CDC25B, CENPB,
ENSG00000274949, AP5S1, MAVS, PANK2, ENSG00000229539, AL031670.1, RNF24, SMOX, ADRA1D, PRNP, PRND, AL133396.2, RASSF2, SLC23A2, AL121890.4, TMEM230, PCNA, CDS2, PROKR2, AL121757.2, ENSG00000225640, GPCPD1, SHLD1, CHGB, TRMT6,
MCM8, ENSG00000286235, CRLS1, MCM8-AS1, FERMT1, BMP2, TMX4, ENSG00000229766, ENSG00000182621, PLCB4, LAMP5, LAMP5-AS1, PAK5, ANKEF1, AL354824.1, SNAP25, SNAP25-AS1, MKKS, AL050403.2, JAG1, BTBD3, SPTLC3, ISM1, TASP1, ESF1,
NDUFAF5, SEL1L2, MACROD2, FLRT3, KIF16B, ENSG00000273998, PCSK2, AL359511.3, BFSP1, DSTN, RRBP1, SNORD17, SNX5, MGME1, ENSG00000218902, AL160411.1, KAT14, PET117, ZNF133, LINC00851, DZANK1, POLR3F, RBBP9, SEC23B, SMIM26,
ENSG00000284776, DTD1, RNU6ATAC34P, LINC00652, LCDR, SLC24A3, AL136090.1, ENSG00000287430, RIN2, AL121761.1, RPL12P12, NAA20, CFAP61, CRNKL1, ENSG00000243810, ENSG00000280229, INSM1, RALGAPA2, LINC00237, KIZ, XRN2, AL117332.1, NKX2-4, LOC105372558, NKX2-2,
PAX1, BBLNP1, LOC284788, FOXA2, ENSG00000230492, AL049651.2, THBD, CD93, NXT1, LINC01431, GZF1, CST9, CST3, LOC124904965, ENSG00000286117, CST4, CST1, CSTP2, CST5, ENSG00000236168, SYNDIG1, APMAP, AL035661.2, ACSS1, ENTPD6,
ENSG00000279322, PYGB, AL121772.3, ABHD12, GINS1, NINL, NANP, ZNF337-AS1, ZNF337, ENSG00000226465, FAM182A, AL078587.1, AL078587.2, ENSG00000227195, MIR663A, DUX4L37, LOC107985433, FRG1BP, DEFB123, LINC00028, HM13, HM13-AS1, ID1, ENSG00000289875, MIR3193,
COX4I2, BCL2L1, MYLK2, FOXS1, TTLL9, DUSP15, PDRG1, XKR7, CCM2L, ENSG00000226239, TM9SF4, TSPY26P, POFUT1, PLAGL2, KIF3B, ENSG00000287850, ASXL1, NOL4L, LOC101929698, NOL4L-AS1, COMMD7, ENSG00000285382, DNMT3B, MAPRE1, BPIFB2,
PUDPP3, BPIFB3, BPIFB5P, CDK5RAP1, ENSG00000288878, SNTA1, CBFA2T2, NECAB3, AL121906.1, E2F1, PXMP4, ZNF341, LOC124904890, RPL31P2, CHMP4B, ZNF341-AS1, RALY, RALY-AS1, EIF2S2, XPOTP1, AHCY, ITCH, ENSG00000289720, DYNLRB1, PIGU,
TP53INP2, NCOA6, GGT7, ACSS2, MYH7B, GSS, TRPC4AP, EDEM2, PROCR, MMP24, ENSG00000279253, MMP24OS, ENSG00000235214, EIF6, SACK1C, UQCC1, ENSG00000204183, GDF5, CEP250, ENSG00000290934, ERGIC3, FER1L4, SPAG4, CPNE1, RBM12,
ROMO1, NFS1, RBM39, ENSG00000289872, PHF20, ENSG00000234274, SCAND1, AL035420.1, NORAD, AL035420.3, EPB41L1, ENSG00000232406, DLGAP4, MYL9, TGIF2, TGIF2-RAB5IF, RAB5IF, SLA2, NDRG3, DSN1, MTCL2, SAMHD1, RBL1, AL136172.1, MROH8,
RPN2, MANBAL, SRC, AL109614.1, BLCAP, CTNNBL1, VSTM2L, TTI1, RPRD1B, TGM2, ENSG00000285144, LOC149684, AL359555.2, ENSG00000235408, SNHG17, SNORA71C, SNHG11, RALGAPB, ADIG, ENSG00000289012, ARHGAP40, ENSG00000213959, SLC32A1, ACTR5, PPP1R16B,
SACK1D, DHX35, ENSG00000261431, AL023803.3, MAFB, TOP1, PLCG1, PLCG1-AS1, ZHX3, LPIN3, EMILIN3, CHD6, LOC124900463, PTPRT, PTPRT-DT, SRSF6, ENSG00000288000, L3MBTL1, IFT52, Z98752.4, MYBL2, TOX2, JPH2, OSER1, OSER1-DT,
GDAP1L1, FITM2, MIR3646, ENSG00000168746, TTPAL, SERINC3, PKIG, ADA, CCN5, KCNK15, LINC01260, AL118522.1, RIMS4, YWHAB, AL008725.1, PABPC1L, TOMM34, STK4, STK4-DT, KCNS1, WFDC5, ENSG00000283142, LOC101929863, MATN4, RBPJL,
SDC4, SYS1, SYS1-DBNDD2, TP53TG5, DBNDD2, PIGT, WFDC2, LOC107987282, EPPIN, WFDC8, WFDC10A, DNTTIP1, WFDC3, UBE2C, TNNC2, SNX21, ACOT8, ZSWIM3, ZSWIM1, CTSA, NEURL2, PLTP, PCIF1, AL162458.1, ZNF335,
MMP9, SLC12A5-AS1, SLC12A5, NCOA5, CD40, CDH22, SLC35H1, LOC124904917, ELMO2, ZNF334, OCSTAMP, TP53RK, ENSG00000271784, SLC2A10, EYA2, GAPDHP54, ENSG00000289895, RNU6-563P, NCOA3, AL354813.1, RNA5SP486, AL357558.3, LINC01523, LINC00494, AL137078.1,
PREX1, ARFGEF2, CSE1L, CSE1L-DT, STAU1, DDX27, ZNFX1, ZFAS1, SNORD12C, ENSG00000274760, ENSG00000277830, ENSG00000283529, ENSG00000290421, KCNB1, PTGIS, B4GALT5, SLC9A8, SPATA2, RNF114, SNAI1, ENSG00000231265, UBE2V1, PEDS1-UBE2V1, PEDS1, AL161937.1,
LINC01275, LINC01273, CEBPB, CEBPB-AS1, PELATON, LINC01270, LINC01271, PTPN1, RIPOR3, RIPOR3-AS1, PARD6B, BCAS4, ADNP, ADNP-AS1, DPM1, MOCS3, KCNG1, ENSG00000279835, NFATC2, ATP9A, ZFP64, ENSG00000275958, TSHZ2, AL391097.3, ENSG00000231703,
ZNF217, ENSG00000287886, CYP24A1, PFDN4, DOK5, MC3R, MIMS2, AURKA, CSTF1, RTF2, TFAP2C, AL157414.2, BMP7, LOC112268270, RBM38, CTCFL, PMEPA1, NKILA, ANKRD60, RAB22A, ENSG00000291067, VAPB, APCDD1L, APCDD1L-DT, LINC01711,
STX16, STX16-NPEPL1, ENSG00000215440, MIR298, GNAS, GNAS-AS1, ENSG00000276722, ENSG00000274491, ENSG00000275069, NELFCD, ENSG00000285091, ATP5F1E, ENSG00000289837, PRELID3B, PIEZO1P1, AL389889.1, PHACTR3, SYCP2, FAM217B, PPP1R3D, MIR4533, ENSG00000289577, AL365229.1, BX640515.1, LOC105372703,
CDH4, CDH4-AS2, CDH4-AS1, MIR1257, MIR3195, TAF4, LOC105372705, LSM14B, SS18L1, MTG2, ENSG00000289537, HRH3, ENSG00000130703, ADRM1, RPS21, RPS21-DT, CABLES2, RBBP8NL, LOC105372710, LOC105376995, ENSG00000174403, MIR1-1HG, BX640514.1, ENSG00000273812, ENSG00000289634,
ENSG00000232121, SLCO4A1, AL357033.1, AL357033.3, SLCO4A1-AS1, NTSR1, ENSG00000223669, LINC00659, MRGBP, OGFR, OGFR-AS1, TCFL5, ENSG00000236527, DIDO1, GID8, BHLHE23, ENSG00000225978, HAR1B, ENSG00000274915, AL096828.2, AL096828.1, MIR124-3, YTHDF1, NKAIN4, FLJ16779,
ARFGAP1, COL20A1, ENSG00000222439, CHRNA4, KCNQ2, PPDPF, PTK6, SRMS, FNDC11, HELZ2, GMEB2, MHENCR, STMN3, RTEL1-TNFRSF6B, RTEL1, ARFRP1, ZGPAT, ENSG00000273154, LIME1, SLC2A4RG, ZBTB46, ENSG00000279610, TPD52L2, ENSG00000268858, ENSG00000290226,
DNAJC5, MIR647, MIR1914, ZNF512B, SAMD10, SOX18, AL355803.1, TCEA2, OPRL1, RGS19, LKAAEAR1, MYT1, AL121581.2, PCMTD2, IL9RP5, LOC102724023, LOC102724159, LOC102724428, LOC102724594, LOC102724652, ENSG00000286146, RBM11, ABCC13, HSPA13, NRIP1,
USP25, ENSG00000234159, MIR99AHG, LINC01549, ENSG00000226580, CXADR, BTG3-AS1, BTG3, AP000432.1, C21orf91, NCAM2, LOC105372753, MIR155, MRPL39, JAM2, ATP5PF, GABPA, APP, APP-DT, CYYR1-AS1, ADAMTS1, ADAMTS5, LINC01697, HEMK2, LTN1,
RWDD2B, USP16, AF129075.2, ENSG00000156273, ENSG00000232118, KRTAP6-1, TIAM1, SOD1, ENSG00000234509, SCAF4, HUNK, ENSG00000230323, MIS18A, MIS18A-AS1, EVA1C, TCP10L, CFAP298, CFAP298-TCP10L, OR7E23P, SYNJ1, PAXBP1-AS1, PAXBP1, EPCIP-AS1, LOC124905012, OLIG2
